# sarcomere organization (GO:0045214)

Organism: Caenorhabditis elegans
Source: WormEnrichr library GO Biological Process AutoRIF
Set type: genes linked to the term through PubMed papers that mention both

Genes (24):
pat-10, unc-98, rsa-1, pptr-2, emr-1, tra-3, aip-1, dbn-1, cash-1, unc-96, myo-3, unc-87, let-92, pptr-1, fhod-1, atn-1, unc-54, igdb-2, unc-15, sur-6, paa-1, mup-2, lem-2, cyk-1
